# mitotic DNA replication

Organism: Dictyostelium discoideum
Source: Gene Ontology annotations
Aspect: biological process
Evidence codes: IBA biological aspect of ancestor; IEA electronic annotation

Any nuclear DNA replication that is involved in a mitotic cell cycle.

Genes annotated directly (2):
- polD2 (DNA polymerase delta subunit 2): involved in, IEA
- mcm6 (MCM family protein): involved in, IBA

Further genes annotated to more specific terms (9):
- mcm3 (MCM family protein)
- gins1 (GINS complex subunit 1)
- cdc45 (cell division cycle protein 45)
- mcm4 (MCM family protein)
- polA1 (DNA polymerase alpha catalytic subunit)
- mcm2 (MCM family protein)
- DDB_G0273139 (hypothetical protein)
- DDB_G0273611 (hypothetical protein)
- lig1 (DNA ligase I)

Identifier: GO:1902969
Synonyms: DNA replication involved in S phase involved in mitotic cell cycle; DNA replication involved in S-phase involved in mitotic cell cycle; mitotic cell cycle DNA replication; mitotic nuclear cell cycle DNA replication
Parent terms: is a nuclear DNA replication; is a mitotic cell cycle process
Child terms with annotated genes: mitotic DNA replication initiation (4); mitotic DNA replication preinitiation complex assembly (1); DNA strand elongation involved in mitotic DNA replication (1); Okazaki fragment processing involved in mitotic DNA replication (1); mitotic DNA replication maintenance of fidelity (2)
